Organism: Homo sapiens
Source: Probes & Drugs

Targets (9):
- ADORA3 (adenosine A3 receptor): biochemical pActivity 5.25
- ADRA2C (adrenoceptor alpha 2C): biochemical pActivity 4.89
- HTR2B (5-hydroxytryptamine receptor 2B): cellular pActivity 6.05
- MC3R (melanocortin 3 receptor): biochemical pActivity 4.57
- PDE4D (phosphodiesterase 4D): biochemical pActivity 5.02
- PGR (progesterone receptor): biochemical pActivity 4.68
- SCN5A (sodium voltage-gated channel alpha subunit 5): cellular pActivity 4.57
- SLC6A2 (solute carrier family 6 member 2): biochemical pActivity 5.14
- SLC6A3 (solute carrier family 6 member 3): biochemical pActivity 5.14

Compound: UNOPROSTONE ISOPROPYL
